Organism: Homo sapiens
Source: Rat Genome Database disease ontology annotations
Evidence codes: IAGP association of genotype and phenotype

Genes annotated directly (1):
- LSM7 (LSM7 homolog, U6 small nuclear RNA and mRNA degradation associated): IAGP from OMIM

Disease: leukodystrophy and cerebellar atrophy
A leukodystrophy characterized by neurodevelopmental defects, leukodystrophy, and cerebellar atrophy that has material basis in homozygous or compound heterozygous mutation in the LSM7 gene on chromosome 19p13.
Identifier: DOID:0070800
Synonyms: LDCA
Parent terms: is a autosomal recessive disease; is a leukodystrophy; is a cerebellar disease; is a Neurodevelopmental Disorders
